Set: Leukocyte adhesion deficiency
Species: Homo sapiens
Database: Enrichr library Jensen DISEASES
Set type: genes associated with a disease
Resource: http://diseases.jensenlab.org/

Genes (14):
- FERMT1 (FERM domain containing kindlin 1)
- ITGAM (integrin subunit alpha M)
- FERMT3 (FERM domain containing kindlin 3)
- TLN1 (talin 1)
- FUT6 (fucosyltransferase 6)
- RASGRP2 (RAS guanyl releasing protein 2)
- APBB1IP (amyloid beta precursor protein binding family B member 1 interacting protein)
- ITGAX (integrin subunit alpha X)
- ITGAD (integrin subunit alpha D)
- FERMT2 (FERM domain containing kindlin 2)
- ITGAL (integrin subunit alpha L)
- FUT7 (fucosyltransferase 7)
- ICAM1 (intercellular adhesion molecule 1)
- SLC35C1 (solute carrier family 35 member C1)
